Organism: Danio rerio
Source: FishEnrichr library Anatomy GeneRIF Predicted zscore
Set type: genes predicted for the term from their co-expression with genes already linked to it

Genes (32):
- tjp2b (tight junction protein 2b (zona occludens 2))
- rtn4a (reticulon 4a)
- amotl2a (angiomotin like 2a)
- mst1 (macrophage stimulating 1)
- yap1 (Yes1 associated transcriptional regulator)
- cd2ap (CD2 associated protein)
- slc2a2 (solute carrier family 2 member 2)
- a2m2e (alpha-2-macroglobulin 2, member e)
- enc3 (ectodermal-neural cortex 3)
- rbp4 (retinol binding protein 4, plasma)
- met (MET proto-oncogene, receptor tyrosine kinase)
- st3gal7 (ST3 beta-galactoside alpha-2,3-sialyltransferase 7)
- myh9a (myosin, heavy chain 9a, non-muscle)
- plxnb2a.1 (plexin b2a, tandem duplicate 1)
- cav1 (caveolin 1)
- fabp2 (fatty acid binding protein 2, intestinal)
- pllp (plasmolipin)
- shbg (sex hormone-binding globulin)
- lnx2b (ligand of numb-protein X 2b)
- dusp6 (dual specificity phosphatase 6)
- cd36 (CD36 molecule (CD36 blood group))
- hnf4a (hepatocyte nuclear factor 4, alpha)
- cdo1 (cysteine dioxygenase, type I)
- leg1.1 (liver-enriched gene 1, tandem duplicate 1)
- bhmt (betaine--homocysteine S-methyltransferase)
- ttpa (tocopherol (alpha) transfer protein)
- foxa2 (forkhead box A2)
- apoa1a (apolipoprotein A1a)
- ihha (Indian hedgehog signaling molecule a)
- buc (bucky ball)
- myo1b (myosin IB)
- rock2a (rho-associated, coiled-coil containing protein kinase 2a)

Gene list: blastodisc
